S-Adenosyl-L-Homocysteine
Homo sapiens, Probes & Drugs

Targets (36):
- ASH2L (ASH2 like, histone lysine methyltransferase complex subunit): cellular pActivity 6.14
- CARM1 (coactivator associated arginine methyltransferase 1): biochemical pActivity 6.4
- DNMT1 (DNA methyltransferase 1): biochemical pActivity 6.16; cellular pActivity 5.7
- DNMT3B (DNA methyltransferase 3 beta): inhibitor; biochemical pActivity 6.65; cellular pActivity 6.34
- DOT1L (DOT1 like histone lysine methyltransferase): biochemical pActivity 6.66; cellular pActivity 6.85
- DPY30 (dpy-30 histone methyltransferase complex regulatory subunit): cellular pActivity 6.14
- EHMT1 (euchromatic histone lysine methyltransferase 1): biochemical pActivity 6.64
- EHMT2 (euchromatic histone lysine methyltransferase 2): biochemical pActivity 5.72
- ETV5 (ETS variant transcription factor 5): biochemical pActivity 4.4
- EZH1 (enhancer of zeste 1 polycomb repressive complex 2 subunit): biochemical pActivity 5.19
- EZH2 (enhancer of zeste 2 polycomb repressive complex 2 subunit): biochemical pActivity 6.33; cellular pActivity 5.34
- HNMT (histamine N-methyltransferase): inhibitor; biochemical pActivity 4.86
- INMT (indolethylamine N-methyltransferase): biochemical pActivity 5.7
- KMT2A (lysine methyltransferase 2A): biochemical pActivity 5.64
- KMT5C (lysine methyltransferase 5C): biochemical pActivity 5.0
- METTL14 (methyltransferase 14, N6-adenosine-methyltransferase non-catalytic subunit): biochemical pActivity 6.28
- METTL3 (methyltransferase 3, N6-adenosine-methyltransferase complex catalytic subunit): biochemical pActivity 6.28
- NNMT (nicotinamide N-methyltransferase): biochemical pActivity 4.58; cellular pActivity 4.45
- NSD2 (nuclear receptor binding SET domain protein 2): biochemical pActivity 4.41
- PNMT (phenylethanolamine N-methyltransferase): biochemical pActivity 4.85
- PRMT1 (protein arginine methyltransferase 1): biochemical pActivity 6.3; cellular pActivity 6.26
- PRMT3 (protein arginine methyltransferase 3): biochemical pActivity 6.12
- PRMT5 (protein arginine methyltransferase 5): biochemical pActivity 6.7
- PRMT6 (protein arginine methyltransferase 6): biochemical pActivity 5.66
- PRMT7 (protein arginine methyltransferase 7): biochemical pActivity 6.96
- RBBP5 (RB binding protein 5, histone lysine methyltransferase complex subunit): cellular pActivity 6.14
- REP: biochemical pActivity 5.73
- SETD7 (SET domain containing 7, histone lysine methyltransferase): biochemical pActivity 4.42
- SETDB1 (SET domain bifurcated histone lysine methyltransferase 1): biochemical pActivity 5.66
- SMYD2 (SET and MYND domain containing 2): biochemical pActivity 6.75
- SUV39H1 (SUV39H1 histone lysine methyltransferase): biochemical pActivity 5.62
- SUV39H2 (SUV39H2 histone lysine methyltransferase): biochemical pActivity 4.58
- TRDMT1 (tRNA aspartic acid methyltransferase 1): biochemical pActivity 4.84
- TRMD: biochemical pActivity 5.48
- WDR5 (WD repeat domain 5): cellular pActivity 6.14
- WDR77 (WD repeat domain 77): cellular pActivity 6.24
